Organism: Homo sapiens
Source: Harmonizome
Chemical-gene interactions curated from literature

NR1H4 (WAY-362450)
ALB, EPAS1, MPO, TACR1 (Sodium Cyanide; A cyanide salt that has formula CNNa. (Chemical Entities of Biological Interest Ontology, CHEBI_33192))
CCNB1, CCNE1 (CB 403)
SLC22A7 (Cefoperazone)
LPL (ginsenoside Ro; A triterpenoid saponin that has formula C48H76O19. (Chemical Entities of Biological Interest Ontology, CHEBI_67981))
CASP3, CASP9, CYCS, PRKCD (2-methylcyclopentadienyl manganese tricarbonyl)
LTB4R2 (leukotriene B5)
ABCC2 (1,4,7-tris(carboxymethyl)-1,4,7,10-tetraazacyclododecane)
CYP1A2 (zolmitriptan)
SLC22A2, SLC6A4 (Dexfenfluramine)
DRD2, PRL, SLC22A2 (perospirone)
NR1I2, SLC29A1 (Dilazep)
GGPS1 (digeranyl bisphosphonate)
CYP2C19 (4-hydroxymephenytoin)
RNF7 (4,5,6,7-tetrabromo-2-azabenzimidazole)
SLC25A4 (carboxyatractyloside)
MGST1 (2,2-diphenyl-1-picrylhydrazyl)
IL1B, IL6, NFKBIA, TNF (yu ping feng san)
ATP7A, TP53 (Platinum Compounds)
HTR1A (bifeprunox)
CASP3, PARP1 (bornyl caffeate)
CYP2C8, DHFR, IL6, SLC22A3 (Trimethoprim; An aminopyrimidine antibiotic whose structure consists of pyrimidine 2,4-diamine and 1,2,3-trimethoxybenzene moieties linked by a methylene bridge. (Chemical Entities of Biological Interest Ontology, CHEBI_45924))
APP, PRNP (Congo Red; An indicator dye that is blue-violet at pH 3.0 and red at pH 5.0. (Chemical Entities of Biological Interest Ontology, CHEBI_34653))
CALCA, GSR, SCGB1A1 (silicon carbide; An organosilicon compound that has formula CSi. (Chemical Entities of Biological Interest Ontology, CHEBI_29390))
HTR1A (binospirone mesylate)
SLC22A2 (Antazoline)
NAT1, NAT2 (N-hydroxy-4-acetylaminobiphenyl; A hydroxamic acid that is biphenyl-4-amine bearing N-hydroxy and N-acetyl substituents. (Chemical Entities of Biological Interest Ontology, CHEBI_16434))
GGT1 (2,5-dichloro-3-(glutathionyl-S-yl)-1,4-benzoquinone)
ACO2, SOD2 (alatrofloxacin)
NPPA, NPPB (CHOP protocol)

Collection: CTD Gene-Chemical Interactions
